GO term: signaling receptor activity
Species: Pseudomonas aeruginosa PAO1
Database: Gene Ontology annotations
Description: Receiving a signal and transmitting it in the cell to initiate a change in cell activity. A signal is a physical entity or change in state that is used to transfer information in order to trigger a response.
Identifier: GO:0038023
Synonyms: receptor activity involved in signal transduction; signalling receptor activity
Parent terms: is a molecular transducer activity
Child terms with annotated genes: transmembrane signaling receptor activity (16)
Aspect: molecular function
Evidence codes: IDA direct assay; IEA electronic annotation; IMP mutant phenotype; ISS sequence or structural similarity; TAS traceable author statement

Genes annotated directly (6):
- rhlR (transcriptional regulator RhlR): enables, TAS (has input homoserine lactone; part of host interaction involved in quorum sensing) PMID:28715477
- fecA (Fe(III) dicitrate transporter FecA): enables, IEA; ISS PMID:18086184
- fpvA (ferripyoverdine receptor): enables, IMP PMID:15968062; IDA PMID:18641139; IMP PMID:1903349; IEA
- foxA (ferrioxamine receptor FoxA): enables, IMP PMID:16484199; IEA
- hasR (heme uptake outer membrane receptor HasR): enables, ISS PMID:18086184
- fiuA (ferrichrome receptor FiuA): enables, IMP PMID:16484199; IEA

Genes annotated directly: enables, IEA (14):
femA, fptA, fpvB, PA0151, PA0434, PA1322, PA1365, PA2911, PA3268, PA4514, PA4675, PA4837, pfeA, pirA

Further genes annotated to more specific terms (16):
- PA4915 (chemotaxis transducer)
- aer2 (aerotaxis transducer Aer2)
- PA5072 (chemotaxis transducer)
- PA2920 (chemotaxis transducer)
- PA1251 (chemotaxis transducer)
- PA1608 (chemotaxis transducer)
- PA2652 (methyl-accepting chemotaxis protein)
- PA1930 (chemotaxis transducer)
- cttP (trichloroethylene chemotactic transducer CttP)
- aer (aerotaxis receptor Aer)
- bdlA (biofilm dispersion protein)
- pilJ (twitching motility protein PilJ)
- PA2561 (methyl-accepting chemotaxis protein CtpH)
- wspA (chemotaxis transducer)
- PA4844 (chemotaxis transducer)
- pctA (chemotactic transducer PctA)
